Organism: Homo sapiens
Source: PanelApp Australia gene panels (green: diagnostic grade; amber: borderline; red: low evidence)

Genes on the panel (24):
- AP3B1 (adaptor related protein complex 3 subunit beta 1): green, (biallelic; Hermansky-Pudlak syndrome 2, MIM# 608233; MONDO:0011997) PMID:10024875 PMID:11809908
- AP3D1 (adaptor related protein complex 3 subunit delta 1): amber, (biallelic; Hermansky-Pudlak syndrome 10, MIM# 617050) PMID:30472485
- BLOC1S3 (biogenesis of lysosomal organelles complex 1 subunit 3): green, (biallelic; Hermansky-Pudlak syndrome 8, MIM# 614077; MONDO:0013560) PMID:16385460 PMID:22709368
- BLOC1S5 (biogenesis of lysosomal organelles complex 1 subunit 5): green, (biallelic; Hermansky Pudlak syndrome type 11, 619172)
- BLOC1S6 (biogenesis of lysosomal organelles complex 1 subunit 6): green, (biallelic; Hermansky-Pudlak syndrome 9, MIM# 614171) PMID:32245340 PMID:33543539
- CLCN7 (Cl-/H+ antiporter 7): amber, (monoallelic; Hypopigmentation, organomegaly, and delayed myelination and development, MIM# 618541) PMID:31155284
- DCT (dopachrome tautomerase): green, (biallelic; Oculocutaneous albinism, type VIII, MIM#	619165) PMID:33100333
- DTNBP1 (dystrobrevin binding protein 1): green, (biallelic; Hermansky-Pudlak syndrome 7, MIM# 614076; MONDO:0013559) PMID:12923531 PMID:23364359
- GPR143 (G protein-coupled receptor 143): green, (x-linked; GPR143-related foveal hypoplasia MONDO:0700230; congenital nystagmus 6, MIM# 300814) PMID:7647783 PMID:9529334
- HPS1 (HPS1 biogenesis of lysosomal organelles complex 3 subunit 1): green, (biallelic; Hermansky-Pudlak syndrome 1, MIM# 203300; MONDO:0008748) PMID:9497254
- HPS3 (HPS3 biogenesis of lysosomal organelles complex 2 subunit 1): green, (biallelic; Hermansky-Pudlak syndrome 3, MIM# 614072; MONDO:0013555) PMID:11455388 PMID:31880485
- HPS4 (HPS4 biogenesis of lysosomal organelles complex 3 subunit 2): green, (biallelic; Hermansky-Pudlak syndrome 4, MIM# 614073; MONDO:0013556) PMID:11836498 PMID:12664304
- HPS5 (HPS5 biogenesis of lysosomal organelles complex 2 subunit 2): green, (biallelic; Hermansky-Pudlak syndrome 5 (MIM#614074)) PMID:28296950 PMID:32725903
- HPS6 (HPS6 biogenesis of lysosomal organelles complex 2 subunit 3): green, (biallelic; Hermansky-Pudlak syndrome 6, MIM# 614075; MONDO:0013558) PMID:12548288 PMID:17041891
- LRMDA (leucine rich melanocyte differentiation associated): green, (biallelic; Albinism, oculocutaneous, type VII, MIM# 615179; MONDO:0014070) PMID:23395477
- LYST (lysosomal trafficking regulator): green, (biallelic; Chediak-Higashi syndrome, MIM# 214500)
- MC1R (melanocortin 1 receptor): amber, (biallelic; {Albinism, oculocutaneous, type II, modifier of}, MIM# 203200) PMID:12876664
- OCA2 (OCA2 melanosomal transmembrane protein): green, (biallelic; Albinism, brown oculocutaneous, MIM# 203200; Albinism, oculocutaneous, type II, MIM# 203200) PMID:32741191 PMID:20301410
- PMEL (premelanosome protein): red, (biallelic; Cculocutaneous albinism, PMEL-related MONDO:0018910) PMID:36166100 PMID:36207673
- SLC24A5 (solute carrier family 24 member 5): green, (biallelic; Albinism, oculocutaneous, type VI, MIM# 113750) PMID:23364476 PMID:23985994
- SLC45A2 (solute carrier family 45 member 2): green, (biallelic; Albinism, oculocutaneous, type IV, MIM# 606574; MONDO:0011683) PMID:11574907 PMID:14722913
- TPCN2 (two pore segment channel 2): amber, (monoallelic; albinism, TPCN2-related - MONDO:0043209) PMID:36641477 PMID:3980994
- TYR (tyrosinase): green, (biallelic; Albinism, oculocutaneous, type IA, MIM# 203100; MONDO:0008745)
- TYRP1 (tyrosinase related protein 1): green, (biallelic; Albinism, oculocutaneous, type III, MIM# 203290; MONDO:0008747) PMID:9345097

Panel: Ocular and Oculocutaneous Albinism
This panel was developed and is maintained by VCGS.
Parent terms: is a Ophthalmological disorders
